iModulon: tpiA KO iModulon
Species: Escherichia coli K-12 MG1655
Database: iModulonDB, dataset precise1k
Function: tpiA KO and compensatory evolved regulatory changes
Category: Uncharacterized
Method: independent component analysis of an RNA expression compendium
Expression variance explained: 0.05%

Member genes:
- phoE (b0241): outer membrane porin PhoE [Cell wall/membrane/envelope biogenesis]
- phoA (b0383): alkaline phosphatase [Inorganic ion transport and metabolism]
- ptsG (b1101): glucose-specific PTS enzyme IIBC component [Carbohydrate transport and metabolism]
- nemR (b1649): DNA-binding transcriptional repressor NemR [Transcription]
- nemA (b1650): N-ethylmaleimide reductase [Energy production and conversion]
- gloA (b1651): glyoxalase I [Amino acid transport and metabolism]
- yqhD (b3011): NADPH-dependent aldehyde reductase YqhD [Energy production and conversion]
- dkgA (b3012): methylglyoxal reductase DkgA [Function unknown]
- sbp (b3917): sulfate/thiosulfate ABC transporter periplasmic binding protein Sbp [Inorganic ion transport and metabolism]
- tpiA (b3919): triose-phosphate isomerase [Nucleotide transport and metabolism]
